mRNA splice site recognition
Dictyostelium discoideum, Gene Ontology annotations

Selection of a splice site by components of the assembling spliceosome.

Identifier: GO:0006376
Parent terms: is a protein-RNA complex assembly; part of spliceosomal complex assembly
Child terms with annotated genes: mRNA 3'-splice site recognition (1); mRNA 5'-splice site recognition (2)
Aspect: biological process
Evidence codes: IBA biological aspect of ancestor; IEA electronic annotation; ISS sequence or structural similarity

Genes annotated directly (1):
- crop (Luc7 family protein): acts upstream of or within, ISS | involved in, IEA; IBA

Further genes annotated to more specific terms (3):
- isy1 (ISY1-like protein)
- prpf39 (pre-mRNA processing factor 39)
- snrpC (C2H2-type zinc finger-containing protein)
